Set: LINC01761
Species: Homo sapiens
Database: Enrichr library lncHUB lncRNA Co-Expression
Set type: genes whose expression correlates most with the named gene across public RNA-seq samples
Resource: https://amp.pharm.mssm.edu/lnchub/

Genes (100):
- TNRC6B (trinucleotide repeat containing adaptor 6B)
- KIAA0825 (KIAA0825)
- UTRN (utrophin)
- RNF169 (ring finger protein 169)
- DEFB108B (defensin beta 108B)
- CCDC7 (coiled-coil domain containing 7)
- ANKRD26 (ankyrin repeat domain 26)
- PCNX2 (pecanex 2)
- TAS2R3 (taste 2 receptor member 3)
- POU5F2 (POU domain class 5, transcription factor 2)
- GVQW3 (GVQW motif containing 3)
- PBX1 (PBX homeobox 1)
- ZKSCAN1 (zinc finger with KRAB and SCAN domains 1)
- ZNF564 (zinc finger protein 564)
- SLFN12L (schlafen family member 12 like)
- TASOR2 (transcription activation suppressor family member 2)
- ZBED6 (zinc finger BED-type containing 6)
- MTRNR2L13 (MT-RNR2 like 13 (pseudogene))
- HEATR1 (HEAT repeat containing 1)
- MTRNR2L12 (MT-RNR2 like 12 (pseudogene))
- NBPF10 (NBPF member 10)
- ZNF519 (zinc finger protein 519)
- KIAA1328 (KIAA1328)
- IFNA2 (interferon alpha 2)
- BLTP1 (bridge-like lipid transfer protein family member 1)
- ZNF407 (zinc finger protein 407)
- ZNF678 (zinc finger protein 678)
- ZNF557 (zinc finger protein 557)
- CLSTN2 (calsyntenin 2)
- ANKRD30B (ankyrin repeat domain 30B)
- ZNF799 (zinc finger protein 799)
- SETX (senataxin)
- ALMS1 (ALMS1 centrosome and basal body associated protein)
- OR6F1 (olfactory receptor family 6 subfamily F member 1)
- POTEF (POTE ankyrin domain family member F)
- EMSY (EMSY transcriptional repressor, BRCA2 interacting)
- ZNF782 (zinc finger protein 782)
- NBPF26 (NBPF member 26)
- HIVEP1 (HIVEP zinc finger 1)
- ZNF236 (zinc finger protein 236)
- TET2 (tet methylcytosine dioxygenase 2)
- BDP1 (BDP1 general transcription factor IIIB subunit)
- INPP4B (inositol polyphosphate-4-phosphatase type II B)
- OR14A16 (olfactory receptor family 14 subfamily A member 16)
- RAPGEF6 (Rap guanine nucleotide exchange factor 6)
- OR9A2 (olfactory receptor family 9 subfamily A member 2)
- BRWD1 (bromodomain and WD repeat domain containing 1)
- OR51M1 (olfactory receptor family 51 subfamily M member 1)
- POTEI (POTE ankyrin domain family member I)
- OR14A2 (olfactory receptor family 14 subfamily A member 2)
- NOTCH2NLA (notch 2 N-terminal like A)
- OR13G1 (olfactory receptor family 13 subfamily G member 1)
- USF3 (upstream transcription factor family member 3)
- KDM5A (lysine demethylase 5A)
- DNAH14 (dynein axonemal heavy chain 14)
- BIRC6 (baculoviral IAP repeat containing 6)
- OR1C1 (olfactory receptor family 1 subfamily C member 1)
- ESR1 (estrogen receptor 1)
- KMT2C (lysine methyltransferase 2C)
- NBPF14 (NBPF member 14)
- SCN1A (sodium voltage-gated channel alpha subunit 1)
- MGA (MAX dimerization protein MGA)
- ITPR2 (inositol 1,4,5-trisphosphate receptor type 2)
- VPS13B (vacuolar protein sorting 13 homolog B)
- PCF11 (PCF11 cleavage and polyadenylation factor subunit)
- ZBTB37 (zinc finger and BTB domain containing 37)
- ANKRD36B (ankyrin repeat domain 36B)
- GPR52 (G protein-coupled receptor 52)
- ANKS1B (ankyrin repeat and sterile alpha motif domain containing 1B)
- GOLGB1 (golgin B1)
- POTEJ (POTE ankyrin domain family member J)
- ATXN7 (ataxin 7)
- USP17L7 (ubiquitin specific peptidase 17 like family member 7)
- C2CD3 (C2 domain containing 3 centriole elongation regulator)
- GNRHR (gonadotropin releasing hormone receptor)
- NBPF19 (NBPF member 19)
- XRRA1 (X-ray radiation resistance associated 1)
- SHPRH (SNF2 histone linker PHD RING helicase)
- SHANK2 (SH3 and multiple ankyrin repeat domains 2)
- ZNF805 (zinc finger protein 805)
- IFNA6 (interferon alpha 6)
- CEP192 (centrosomal protein 192)
- KCNRG (potassium channel regulator)
- EIF2AK2 (eukaryotic translation initiation factor 2 alpha kinase 2)
- RNF113B (ring finger protein 113B)
- ANKRD30A (ankyrin repeat domain 30A)
- LDLRAD4 (low density lipoprotein receptor class A domain containing 4)
- IFNA5 (interferon alpha 5)
- OR52D1 (olfactory receptor family 52 subfamily D member 1)
- NSD1 (nuclear receptor binding SET domain protein 1)
- PARP14 (poly(ADP-ribose) polymerase family member 14)
- ASH1L (ASH1 like histone lysine methyltransferase)
- SENP7 (SUMO specific peptidase 7)
- TTC6 (tetratricopeptide repeat domain 6)
- ANKRD36 (ankyrin repeat domain 36)
- GARIN6 (golgi associated RAB2 interactor family member 6)
- OR14K1 (olfactory receptor family 14 subfamily K member 1)
- ZNF426 (zinc finger protein 426)
- CEP350 (centrosomal protein 350)
- LGALS8 (galectin 8)
